Organism: Mus musculus
Source: miEAA, miRWalk Pathways mature

microRNAs (1):
mmu-miR-340-5p

microRNA set: mmu00400 Phenylalanine tyrosine and tryptophan biosynthesis
